# ZNF679 (zinc finger protein 679)

Organism: Homo sapiens
Source: ChEA3 tissue library, fibroblast
Content: genes co-expressed with the factor in samples of this tissue

Co-expressed genes (300):
OR7E19P, SLC9A3P2, DHRS2, SFTA3, FTCD, ZNF479, ZFP30, FRG2EP, ZNF699, ZNF727, ZNF733P, MSH6, RP11-73B8.2, AACSP1, OR7H1P, MAGEB6, BNIP3P30, ESCO2, ZNF723, NKX2-1, ZNF492, VN1R88P, ZNF849P, OR2L13, MSH2,
BNIP3P35, ZNF735, ZNF98, ZNF676, MEIOB, AC004004.2, PSG9, PRELID3BP11, ZNF730, BNIP3P31, LIFR, RP11-88I21.1, GTF2IP8, ZNF729, ZNF542P, H2BC27P, UBTFL3, ZNF736P5Y, RPA2P1, MARK2P11, WDR74, PHB1P21, RP11-1152B5.1, RP11-118G23.4, RP11-35D5.4,
DUX4L31, AC104651.3, CTC-312O10.2, RPL17P35, TEX19, RP1-60G11.1, MTND5P33, OR5AM1P, RP13-644M16.3, RP11-728C8.1, ADAD1, BNIP3P7, CXCL1P1, CRISP2, AC022153.1, RP11-440J4.2, AP000889.2, CCDC144NL, ADARB1, ZNF607, DUXAP6, RP11-119J18.1, RP3-406C18.2, COX6B1P5, RP11-400G3.3,
C1QL4, KIF4CP, H2BC8, CLPTM1L, MIMS1, CIMIP1, CSNK1G2P1, H1-2, H2AC19, LRPPRC, KRT18P42, MRGBP, SKP2, HMX3, RP11-10F11.3, H1-4, RPS5P3, BCHE, H2AC13, CH17-53B9.2, ZNF738, KRT18P33, RP11-740C1.2, FOXN2, RP11-12N13.1,
SKP1P3, THAP12P8, ANKRD30BP3, PRKCE, H2BC18, HNRNPA3P16, NKX2-8, RP11-281J9.1, ZNF714, ZNF841, RP11-561N12.2, AADACL2, ZNF680P1, RP3-375P9.2, RRP1, MPP7, PCLO, AC092664.1, RP11-571E6.1, RP11-361M4.1, ARMC8P1, GON4L, CTB-49A3.1, SUMO2P6, SLCO4A1,
H2AC11, H3C10, UBBP4, CTB-54O9.9, CTD-3105H18.16, H2BC12, LONRF2P1, AP000445.1, KBTBD11-OT1, H2AC6, H3C3, HNRNPA1P35, CALM2P1, MCFD2, ZNF257, H3C12, CTD-2116N17.1, PPM1B, RP11-441M10.1, AC002310.11, RNMT, ZNF736P6Y, DPPA4, RP11-188I24.1, AC015849.14,
HNRNPA1P7, AC007386.3, H2BC5, H2AZ2, RPS10P28, TPI1P1, CLK3P2, DRD5, GAGE13, H3C8, RP11-589F5.4, HELZ2, RP11-728L1.1, AC109815.2, LMNB2, NUCKS1, SETP2, TRIP13, PPIAL4A, PREPL, MAPK9, DEK, CCT5, SPX, OR2X1P,
RPS10P27, H3C15, H3C14, RNASEH1P1, KRT18P44, H1-5, CTC-281F24.2, PSG2, DIDO1, EIF4HP1, RPL13AP3, SPATA31C2, HMGB1P12, H2BC9, NPM1P31, H2BC11, PPIAP31, GID8, RP11-592N21.1, RPL23AP71, RP1-34B20.21, H2AC16, LHX2, RPL13P12, RPS4XP8,
TCFL5, VN1R85P, HMGB1P38, SNAPC1, PKMP1, RP11-457K10.2, RP11-359H18.2, RP11-193H5.2, FCRL4, ZNF718, THADA, MCM2, ZNF354C, ZNF45, RBM8B, ALYREF, FLT3, SUMO2P17, HNRNPA1P4, CTD-2012B7.1, AC098817.5, ZNF431, H3C7, RP11-761B3.1, CTD-2140B24.4,
RPL36A-HNRNPH2, RP11-490H24.5, RPL7AP6, LMNB1, AC093716.1, RP11-53I6.1, KRT18P20, DNAH11, H1-3, AC108479.2, RP11-339A11.1, ZNF354B, SPRR2G, RP11-312J18.3, LSM14B, RP11-440D17.2, RP3-407E4.4, H4C14, RP11-134K13.2, SUMO3, YWHAEP1, FBXO11, RCC2P6, ZNF736, UBE2MP1,
DSCAML1, RP11-501C14.9, SPA17P1, RP11-24M17.3, AC009065.1, ARHGEF10, AC092569.2, RRM2P3, UBE2QL1, HNRNPA1P38, TK1, VDAC1P5, FIGNL1, EIF3B, SDC4, NUP155, RP11-84O12.3, OR2L8, H2BC4, OR4K7P, COL6A4P1, UBTFL5, ANXA2P2, RP11-312J18.5, DOCK2,
ZNF99, KRT8P14, NDUFV3, RP11-79L9.2, UBE2SP1, STAU1, STOX1, RP1-49C23.1, SLFN11, UNGP3, DYRK1A, RP11-141P6.1, H2BC21, RPL31, SLC9C2, OGFR, AC016712.2, KRT18P38, RPL23AP76, RP3-486D24.1, BACH1, KRT18P65, RP13-672B3.5, RP11-568J23.1, CBX3
